voltage-gated sodium channel activity involved in SA node cell action potential
Canis lupus familiaris, Gene Ontology annotations

Enables the transmembrane transfer of a sodium ion by a voltage-gated channel through the plasma membrane of an SA node cardiac muscle cell contributing to the depolarization phase of an action potential. A voltage-gated channel is a channel whose open state is dependent on the voltage across the membrane in which it is embedded.

Identifier: GO:0086063
Synonyms: voltage-gated sodium channel activity involved in SA node cardiac muscle cell action potential; voltage-gated sodium channel activity involved in SAN cardiac muscle cell action potential; voltage-gated sodium channel activity involved in sinoatrial node cardiac muscle cell action potential
Parent terms: is a voltage-gated sodium channel activity involved in cardiac muscle cell action potential
Aspect: molecular function
Evidence codes: IEA electronic annotation

Genes annotated directly (1):
- SCN5A (sodium voltage-gated channel alpha subunit 5): enables, IEA
